# Precocious atherosclerosis

Organism: Homo sapiens
Source: Human Phenotype Ontology gene annotations

Genes with this phenotype in their diseases (10):
- ABCG5 (ATP binding cassette subfamily G member 5): Homozygous familial hypercholesterolemia (ORPHA:391665, very frequent)
- ABCG8 (ATP binding cassette subfamily G member 8): Homozygous familial hypercholesterolemia (ORPHA:391665, very frequent)
- APOA5 (apolipoprotein A5): hypertriglyceridemia 1 (OMIM:145750)
- APOB (apolipoprotein B): Homozygous familial hypercholesterolemia (ORPHA:391665, very frequent)
- APOE (apolipoprotein E): hyperlipoproteinemia type 3 (OMIM:617347)
- CYP27A1 (cytochrome P450 family 27 subfamily A member 1): Cerebrotendinous xanthomatosis (ORPHA:909, occasional)
- LDLR (low density lipoprotein receptor): Homozygous familial hypercholesterolemia (ORPHA:391665, very frequent)
- LDLRAP1 (low density lipoprotein receptor adaptor protein 1): Homozygous familial hypercholesterolemia (ORPHA:391665, very frequent)
- LMNA (lamin A/C): Autosomal semi-dominant severe lipodystrophic laminopathy (ORPHA:280365, frequent); Hutchinson-Gilford progeria syndrome (OMIM:176670)
- PCSK9 (proprotein convertase subtilisin/kexin type 9): Homozygous familial hypercholesterolemia (ORPHA:391665, very frequent)

Genes in whose patients this phenotype was looked for and not seen (1):
- LPL (lipoprotein lipase): familial lipoprotein lipase deficiency (OMIM:238600, 0/1)

Identifier: HP:0004416
Synonyms: Premature atherosclerosis
Parent terms: is a Atherosclerosis
